Organism: Homo sapiens
Source: miEAA, miRTarBase mature

microRNAs (6):
hsa-miR-1184, hsa-miR-4252, hsa-miR-4418, hsa-miR-509-3-5p, hsa-miR-509-5p, hsa-miR-7156-3p

microRNA set: CRP
